NADH dehydrogenase activity
Arabidopsis thaliana, Gene Ontology annotations

Catalysis of the reaction: NADH + H+ + acceptor = NAD+ + reduced acceptor.

Identifier: GO:0003954
Parent terms: is a oxidoreductase activity, acting on NAD(P)H
Child terms with annotated genes: NADH dehydrogenase (ubiquinone) activity (30); NADH dehydrogenase (quinone) (non-electrogenic) activity (12)
Aspect: molecular function
Evidence codes: IBA biological aspect of ancestor; IDA direct assay; IEA electronic annotation; IMP mutant phenotype; TAS traceable author statement

Genes annotated directly (6):
- ndhC (NADH dehydrogenase subunit 3): enables, TAS PMID:8768377
- ND5: enables, TAS PMID:1377099
- ND2: enables, TAS PMID:8737990
- NDA1 (alternative NAD(P)H dehydrogenase 1): enables, IMP PMID:14630960; IEA
- AT3G19480 (D-3-phosphoglycerate dehydrogenase): enables, IDA PMID:33779763
- NDB2 (NAD(P)H dehydrogenase B2): enables, IDA PMID:31409698; IEA

Genes annotated directly: contributes to, IBA (9):
AT1G16700, AT2G07785, ND1, AT4G02580, AT2G07786, ndhA, ndhD, nad4, AT1G79010

Genes annotated directly: enables, IEA (4):
NDA2, NDB1, NDB3, NDB4

Further genes annotated to more specific terms (25):
- AT4G27270 (Quinone reductase family protein)
- ndhF (NADH dehydrogenase subunit 5)
- CI51 (51 kDa subunit of complex I)
- mtACP2 (mitochondrial acyl carrier protein 2)
- ndhB (NADH dehydrogenase subunit 2)
- AT3G07480 (2Fe-2S ferredoxin-like superfamily protein)
- FQR1 (flavodoxin-like quinone reductase 1)
- nad4L (NADH dehydrogenase subunit 4L)
- ndhK (NADH dehydrogenase subunit K)
- EMB1467 (NADH-ubiquinone dehydrogenase)
- NDC1 (NAD(P)H dehydrogenase C1)
- NQR
- ndhJ (NADH dehydrogenase subunit J)
- NAD9
- ndhI (NADH dehydrogenase subunit I)
- AT5G11770 (NADH-ubiquinone oxidoreductase 20 kDa subunit)
- nad6 (NADH dehydrogenase subunit 6)
- FRO1
- AT4G36750 (Quinone reductase family protein)
- ndhG (NADH dehydrogenase subunit 6)
- AT2G07689 (NADH-Ubiquinone/plastoquinone (complex I) protein)
- AT5G58800 (Quinone reductase family protein)
- AT2G07751 (NADH:ubiquinone/plastoquinone oxidoreductase, chain 3 protein)
- MTACP-1 (mitochondrial acyl carrier protein 1)
- nad7 (NADH dehydrogenase subunit 7)
